Providence virus Helicoverpa zea /United States/vFLM1/-: curated Gene Ontology annotations
Source: UniProt-GOA
Evidence codes: IPI physical interaction

identical protein binding (molecular function, GO:0042802)
- Q80IX5 (p81): enables, IPI with UniProtKB:Q80IX5 PMID:20541507
